spermatogenic failure 33
Xenopus tropicalis, Alliance of Genome Resources disease annotations

A spermatogenic failure characterized by multiple morphologic abnormalities of the flagella resulting in immotile spermatozoa and infertility that has material basis in homozygous or compound heterozygous mutation in the WDR66 gene on chromosome 12q24.31.

Identifier: DOID:0111915
Synonyms: CFAP251-RELATED CONDITION; SPGF33
Parent terms: is a autosomal recessive disease; is a spermatogenic failure
Evidence codes: IEA electronic annotation

Associated genes (1):
- cfap251 (cilia and flagella associated protein 251): implicated via orthology, IEA based on CFAP251 (Hsa)
